# CCAAT-binding factor complex

Organism: Macaca mulatta
Source: Gene Ontology annotations
Aspect: cellular component
Evidence codes: IBA biological aspect of ancestor; IEA electronic annotation

A heteromeric transcription factor complex that binds to the CCAAT-box upstream of promoters; functions as both an activator and a repressor, depending on its interacting cofactors. Typically trimeric consisting of NFYA, NFYB and NFYC subunits. In Saccharomyces, it activates the transcription of genes in response to growth in a nonfermentable carbon source and consists of four known subunits: HAP2, HAP3, HAP4 and HAP5.

Genes annotated directly (4):
- NFYA (nuclear transcription factor Y subunit alpha): part of, IBA; IEA
- NFYC (nuclear transcription factor Y subunit gamma): part of, IEA; IBA
- NFYB (nuclear transcription factor Y subunit beta): part of, IEA
- ING2 (inhibitor of growth family member 2): part of, IEA

Identifier: GO:0016602
Parent terms: is a RNA polymerase II transcription regulator complex
